Organism: Homo sapiens
Source: ChEA3, Enrichr query co-occurrence library
Content: the 300 genes that most often appear with the factor in gene lists submitted for enrichment analysis

Co-occurring genes (297):
ZNF705A, FGFR1, ZNF705G, ZNF705B, CFAP47, USP17L2, PRAMEF5, POTEG, RORA, PTPN20, TRIM49, CDH19, UNC5D, DLEC1, NEURL1, RFPL4B, PPARG, ZNF280A, USP6, ANXA8L1, CYP21A2, NANOG, EGR1, NBPF15, FAM86B1,
TINAGL1, CXCL10, SPAG11B, DEFB4A, GATA4, DOK6, PTP4A3, GDF15, RFPL4A, HYDIN, PCDH9, MUC4, CPOX, TRIM48, PRAMEF1, LPAR1, PRAMEF6, KMT2C, CSMD1, ZFP42, TRIM43, ANKRD30BL, ZNF560, ARHGEF35, LHFPL3,
FZD9, IER3, ZNF208, MACROD2, CCNA1, RELN, TFPI2, DLGAP2, CNTN5, CXCL8, DNAH3, FAM66D, ZNF600, PRAMEF4, EYA1, SEMA6D, VSIG2, FCGBP, ANXA8, RPGRIP1, CSMD3, RBFOX1, SALL3, ZNF140, ZNF716,
POTEM, USP17L7, NCOA3, PDPN, DCDC2, HFE, SGCG, SMIM29, NBPF1, TBC1D3B, ZNF257, ZNF479, DUSP29, ESRRG, NR5A1, FSTL5, MT-TP, PCLO, FOXP2, SORBS2, ANKS1B, ABCA13, DLX3, C1QTNF1, NRCAM,
EDN1, SLC28A3, POU5F1, TRIM36, TBC1D3F, GOLGA6L10, KCNMB3, ADH7, KLF17, COX7B2, GRM8, CNTNAP2, ITPRID1, SOX5, SEM1, DLX5, LUZP2, TPTE, PGR, WDR72, CD200R1, TBX20, DMD, TDRD9, NAMPT,
VCAN, EGR3, KLF5, MTSS1, EPHA6, TNXB, ZNF679, DUXA, ZNF350, CCDC144NL, ZNF117, ZSCAN4, CCL3L1, GOLGA6L9, SNTG1, MSC, ALPG, FMO4, LRP1B, GATA3, PDE4DIP, NEGR1, FRAS1, CXCL12, SPAG11A,
MMP10, MBD3L2, DPYSL2, BCL11A, GFRA2, FDFT1, DCC, PMAIP1, DMRT3, GFRA1, ZNF253, RFPL3, PRAMEF2, TRIM64B, OR4N2, FOXD4L4, ANKRD20A2P, PRAMEF14, FAM66A, PRAMEF7, PDE1A, RAPGEF4, CHD6, CPA4, LOXL2,
UTS2, DPP6, CADPS2, MGAM, CNTNAP4, DEFB109A, FOXR1, AKAP12, PRPH, ZEB1, POLR2D, TFCP2L1, EYS, TP63, MMP1, ZNF99, PRAMEF15, JUNB, PLCL1, AIM2, PTGER3, CACNA1A, KCNIP4, GRID2, TAC1,
NELL1, LILRB3, MTUS1, CRISPLD2, DEFB103A, TRIML2, GRIA4, HYAL1, PCDH11X, NKAIN2, SGK1, IKZF1, NANOS2, PGF, MSX2, EBF2, TOX4, KLRG1, PLA2G10, TBX1, DPPA2, TBXT, FOXD4, DCAF4L2, ZNF680,
ZNF717, DSCR4, ZNF596, AMY2A, CHRFAM7A, MBD3L3, DHX15, FRG2, PKHD1, KIF26B, HHAT, WT1, XIRP2, SPATA16, PRKCSH, PCDH10, PAPPA, EPHA7, MELTF, AJAP1, CALB1, PCDHA@, CALN1, WNT2, CHN2,
GUCY2C, ASNS, ATP10A, CPEB1, DEFB107A, MSR1, KLF2, MAF, IL1RAPL2, GABRQ, SRY, RSPH4A, USP44, HSD17B6, RSAD2, ABCB5, SOX11, DIO2, CNTNAP3, PCSK1, BHMT, GPRIN2, RUNX1, RORB, CLEC18C,
UGT2B4, FAM90A1, NBPF20, ZNF577, RSRP1, NBPF10, TPRX1, FAM90A7, ZNF404, SPIC, CTSB, SRGAP3, PI15, SERPINB8, PROX1, TMEM236, NOSTRIN, LRRC7, TOX, PAX5, KLF4, PRAMEF12

Transcription factor: ZNF705D (zinc finger protein 705D)
